Organism: Homo sapiens
Source: Enrichr library Rare Diseases AutoRIF ARCHS4 Predictions
Set type: genes associated with a disease
Resource: https://amp.pharm.mssm.edu/geneshot/

Genes (200):
GPC1, LZTS2, COL6A2, COL15A1, MRC2, ARHGEF11, YAP1, PHLDB1, MAPKAPK2, CAVIN1, PPP1R3C, PODN, JPH2, H6PD, LAMP1, CNOT12, SNX9, MYOM1, FHL1, PARVA, EHD2, KIRREL1, ZCCHC24, COL12A1, LRP1,
EVC, ACTN1, ANO6, HDLBP, NFIC, DAPK3, ABL1, C1R, SUPT6H, GAS6, SLC20A2, MRGPRF, TNS1, LAMB2, AC013461.1, ADGRA2, DAB2IP, KANK2, FYCO1, HEG1, NIBAN2, CYTH3, MXRA8, PDE4DIP, MAP3K6,
ATOH8, TRIP10, MAP4, CCN1, IGFBP4, SPTBN1, SLC41A1, OGDH, SMTN, FBLN2, PALM2AKAP2, LAMA4, CKAP4, TAOK2, TGFBR2, FBLN5, SPEG, SELENON, MYL9, TMEM63B, SETD7, TPM2, ERF, SORBS3, GPR107,
RCN3, SLC39A7, CLIC4, CDC42EP1, MPRIP, NCOR2, ITGA7, MYO1C, EMILIN1, NUCB1, RRAS, FKBP9, ZDHHC5, TRAM2, LATS2, TIMP2, SEC61A1, PLOD1, HSPB6, LMO7, MFN2, ARHGAP31, BCAR1, PLEKHM2, DDR2,
ECE1, RRBP1, ARHGAP35, PXDN, MYOF, LAMA2, FKBP10, KIF13A, PXDC1, LTBP2, ANGPTL2, PDGFRB, ITGB1, TSPAN9, FRMD6, ENG, KIF1C, CDC42BPB, EPAS1, SCARF2, COL4A2, SYNPO, NFIX, JCAD, SLC12A4,
PTPRM, CRTAP, PRKACA, CTNNA1, VASN, TEAD1, ANKRD52, FBN1, FSTL1, NDST1, NID1, DAG1, HSPB2-C11orf52, RAB11FIP5, SERPINH1, PTPN21, NFE2L1, COL18A1, CRIM1, HTRA1, ATP2B4, PACSIN3, CD248, ATRN, PRRX1,
GSN, COL16A1, DLST, PALLD, CHPF2, ATP2A2, STYXL2, EFEMP2, HSPB8, SNX33, TPM4, SYDE1, ZBTB47, ALPK3, SAMD4A, HSPG2, LDB3, MYH9, TNS2, SPSB1, ADCY6, ARHGEF17, ZC3H7B, SPARC, RHOQ,
SH3PXD2A, CD81, LAMC1, C1S, COL6A1, INPPL1, ITGB5, TNS3, MMP14, SVIL, EMP1, CD151, LAMB1, SASH1, OBSCN, LIMS2, RPS6KA2, SH3PXD2B, EXT1, AMOTL1, PLXNB2, EPB41L2, PLXND1, TRIO, SDF4

Gene list: Limb reduction defect
